Acyl-CoA oxidase deficiency
Homo sapiens, Enrichr library Rare Diseases AutoRIF Gene Lists

Set type: genes associated with a disease
Resource: https://amp.pharm.mssm.edu/geneshot/

Genes (100):
- ABCD1 (ATP binding cassette subfamily D member 1)
- ABCD2 (ATP binding cassette subfamily D member 2)
- ABCD3 (ATP binding cassette subfamily D member 3)
- ABCD4 (ATP binding cassette subfamily D member 4)
- ACACA (acetyl-CoA carboxylase alpha)
- ACADVL (acyl-CoA dehydrogenase very long chain)
- ACD (ACD shelterin complex subunit and telomerase recruitment factor)
- ACOX1 (acyl-CoA oxidase 1)
- ACOX2 (acyl-CoA oxidase 2)
- ACOX3 (acyl-CoA oxidase 3, pristanoyl)
- ADIPOR1 (adiponectin receptor 1)
- ADIPOR2 (adiponectin receptor 2)
- AOX1 (aldehyde oxidase 1)
- AOX2P (aldehyde oxidase 2, pseudogene)
- AOX3P (aldehyde oxidase 3, pseudogene)
- ATP5MC1 (ATP synthase membrane subunit c locus 1)
- BAX (BCL2 associated X, apoptosis regulator)
- BCAP31 (B cell receptor associated protein 31)
- BID (BH3 interacting domain death agonist)
- C6 (complement C6)
- CASP8 (caspase 8)
- CCL2 (C-C motif chemokine ligand 2)
- CCL22 (C-C motif chemokine ligand 22)
- CCR2 (C-C motif chemokine receptor 2)
- CD14 (CD14 molecule)
- CD36 (CD36 molecule (CD36 blood group))
- CD63 (CD63 molecule)
- CDA (cytidine deaminase)
- COQ2 (coenzyme Q2, polyprenyltransferase)
- COQ9 (coenzyme Q9)
- COX5A (cytochrome c oxidase subunit 5A)
- CPT1A (carnitine palmitoyltransferase 1A)
- CROT (carnitine O-octanoyltransferase)
- CYP19A1 (cytochrome P450 family 19 subfamily A member 1)
- CYP2E1 (cytochrome P450 family 2 subfamily E member 1)
- DBP (D-box binding PAR bZIP transcription factor)
- DNM1L (dynamin 1L)
- EHHADH (enoyl-CoA hydratase and 3-hydroxyacyl CoA dehydrogenase)
- FABP3 (fatty acid binding protein 3)
- FABP5 (fatty acid binding protein 5)
- FABP7 (fatty acid binding protein 7)
- FAS (Fas cell surface death receptor)
- FASN (fatty acid synthase)
- GCLM (glutamate-cysteine ligase modifier subunit)
- GNAS (GNAS complex locus)
- HCCS (holocytochrome c synthase)
- HMOX1 (heme oxygenase 1)
- HSD17B2 (hydroxysteroid 17-beta dehydrogenase 2)
- HSD17B4 (hydroxysteroid 17-beta dehydrogenase 4)
- ICAM1 (intercellular adhesion molecule 1)
- IDH3A (isocitrate dehydrogenase (NAD(+)) 3 catalytic subunit alpha)
- INA (internexin neuronal intermediate filament protein alpha)
- KIT (KIT proto-oncogene, receptor tyrosine kinase)
- LBP (lipopolysaccharide binding protein)
- LDLR (low density lipoprotein receptor)
- LPL (lipoprotein lipase)
- MADD (MAP kinase activating death domain)
- MT-CO2 (mitochondrially encoded cytochrome c oxidase II)
- MTOR (mechanistic target of rapamycin kinase)
- NAV1 (neuron navigator 1)
- NDUFS8 (NADH:ubiquinone oxidoreductase core subunit S8)
- NOX4 (NADPH oxidase 4)
- NR1H3 (nuclear receptor subfamily 1 group H member 3)
- NRF1 (nuclear respiratory factor 1)
- NUPR1 (nuclear protein 1, transcriptional regulator)
- PALM (paralemmin)
- PDSS2 (decaprenyl diphosphate synthase subunit 2)
- PER1 (period circadian regulator 1)
- PEX1 (peroxisomal biogenesis factor 1)
- PEX11B (peroxisomal biogenesis factor 11 beta)
- PEX13 (peroxisomal biogenesis factor 13)
- PEX16 (peroxisomal biogenesis factor 16)
- PEX6 (peroxisomal biogenesis factor 6)
- PGC (progastricsin)
- PHYH (phytanoyl-CoA 2-hydroxylase)
- POLE (DNA polymerase epsilon, catalytic subunit)
- PPARA (peroxisome proliferator activated receptor alpha)
- PPT1 (palmitoyl-protein thioesterase 1)
- PTGS2 (prostaglandin-endoperoxide synthase 2)
- PTS (6-pyruvoyltetrahydropterin synthase)
- REN (renin)
- RETN (resistin)
- RHO (rhodopsin)
- RPE (ribulose-5-phosphate-3-epimerase)
- SCN5A (sodium voltage-gated channel alpha subunit 5)
- SCP2 (sterol carrier protein 2)
- SLC25A13 (solute carrier family 25 member 13)
- SLC6A4 (solute carrier family 6 member 4)
- SREBF1 (sterol regulatory element binding transcription factor 1)
- STAT3 (signal transducer and activator of transcription 3)
- TAT (tyrosine aminotransferase)
- TG (thyroglobulin)
- TGFB1 (transforming growth factor beta 1)
- THRSP (thyroid hormone responsive)
- TNF (tumor necrosis factor)
- TREM2 (triggering receptor expressed on myeloid cells 2)
- TXNIP (thioredoxin interacting protein)
- UCP2 (uncoupling protein 2)
- UCP3 (uncoupling protein 3)
- VDAC1 (voltage dependent anion channel 1)
